# mmu-miR-1839-3p

Organism: Mus musculus
Source: DIANA-TarBase v9

Targets supported by HITS-CLIP (21):
- Cdk19 (cyclin dependent kinase 19)
- Ado (2-aminoethanethiol dioxygenase)
- Sh3bp2 (SH3-domain binding protein 2)
- Mbnl2 (muscleblind like splicing factor 2)
- Ncoa1 (nuclear receptor coactivator 1)
- Snx30 (sorting nexin family member 30)
- Xpo1 (exportin 1)
- Ddx3x (DEAD box helicase 3, X-linked)
- Son (Son DNA binding protein)
- Fbxw7 (F-box and WD-40 domain protein 7)
- Tm9sf3 (transmembrane 9 superfamily member 3)
- Pum2 (pumilio RNA-binding family member 2)
- Taok1 (TAO kinase 1)
- Lrrc8a (leucine rich repeat containing 8A VRAC subunit A)
- Arl8a (ADP-ribosylation factor-like 8A)
- Myef2 (myelin basic protein expression factor 2, repressor)
- Atosb (atos homolog B)
- Heatr5a (HEAT repeat containing 5A)
- Zfp871 (zinc finger protein 871)
- Elf2 (E74-like factor 2)
- Srrm2 (serine/arginine repetitive matrix 2)
